Organism: Homo sapiens
Source: ChEA3, GTEx co-expression library
Content: the 300 genes whose expression follows the factor's most closely across GTEx samples

Co-expressed genes (300):
KIRREL2, CLDN10, KLK1, PLA2G1B, CEL, CELA3A, CPB1, CTRL, CTRB1, CELP, PNLIPRP1, SYCN, RBPJL, SERPINI2, SLC4A4, LHFPL5, PRSS1, CELA2A, CPA2, CLPS, CELA2B, CPA1, CELA3B, TMED11P, RHOXF1P1,
PRSS3, CTRC, PDX1, SCTR, SPINK1, GP2, CTRB2, FBXW12, AMY2B, BHLHA15, SLC38A5, PTF1A, LINC01625, SEL1L, ERP27, CFTR, TECPR1, PNLIP, NR5A2, LINC01829, IL22RA1, MNX1-AS2, SLC30A2, PDIA2, AQP12B,
SLC43A1, CUZD1, TPST2, AMY2A, GUCA1C, INS, EPB41L4B, LINC00339, ERO1B, ARPIN, UBE2R2-AS1, MNX1, GATM, SLC39A5, SPSB4, ARSL, RNF186, BACE1, PRDX4, ANKRD62, ERICH5, CDRT15P3, CLPSL2, GCAT, BNIP3,
AQP12A, ENKD1, TMEM97, PPP2R2D, GPR150, PSMD6, SRPRB, GLP1R, AQP8, TMED6, LINC02347, OR6M1, TEX11, LINC02532, FAM87A, TBC1D30, SLC30A8, PRSS16, CATSPERB, GNMT, TC2N, OR6T1, KIAA1549, FKBP11, REG1A,
FAM3B, NPHS1, PKHD1, KCNK16, GRB10, GCG, FAM174B, IFT20, ICA1, LGR4, ZNF33B, BCAT1, GALNT11, TRPV6, AMY1B, PLPP5, GPHA2, LMF2, TRHDE, SHC2, SPAG4, SERP1, MPV17L, DCDC2, LINC01238,
GMNN, SLC16A12, OR8D4, HOMER2, ARL5C, KSR1, TPRN, PSEN2, TDH, CFTR-AS1, GVQW3, ANXA4, SLC33A1, SEC63, ONECUT1, RBP1, SUCO, TAS2R41, UBA5, ALG5, FAIM, XPNPEP1, OR10G4, LINC01942, NOMO1,
SPX, EXD2, NUDT9, MNX1-AS1, GPR119, NEURL3, SYBU, GRPR, MAN1A2, LINC01237, QTRT1, RWDD2A, CLPSL1, ASCL5, EEF1AKMT3, ANGEL1, OR4D5, PLXNA2, LINC01143, MAP3K21, FSCN2, RNF212, SMPDL3B, TMEM52, PPY2P,
NUCB2, DNAJB9, UFC1, CHID1, SEC11C, CBS, G6PC2, AZIN1, TMEM51-AS1, DPP10-AS1, ODR4, ZNF706, RHOBTB3, PCDHB5, LRIG1, SLC1A4, EGF, DAP, ZNF710, SH3YL1, CCNO, NAA16, PLA2G12A, SEC61B, WDR13,
SNHG8, BRSK2, SHISAL2B, PCDHA4, AMY1A, PDCD4, DLG3, PGGHG, FAM167A-AS1, INSR, LACTBL1, KIF12, VASH1-AS1, TUBG2, SRPRA, NLE1, LARP1B, PAK3, REG1B, PYCR1, GRASLND, SERPINA4, SLC25A45, MEI4, TM7SF3,
GSTA2, FGFRL1, LGALS2, PGM3, TMEM125, FICD, COMTD1, ARHGEF38, RRBP1, AMY1C, SSR4, PIKFYVE, REG3G, EIF4EBP1, FAM221A, C2CD4B, DHRS12, SPCS1, SND1, CRACR2B, AKR7A3, KIF3B, CNIH3, SRM, CCDC149,
RPH3AL, KCTD14, LINC01785, IFITM5, HSD17B8, OR10G6, NRG4, VPS33B-DT, SLC25A22, STXBP6, IFRD1, SPCS2, TMEM258, VPS51, FUT1, TIMCC, ZSCAN2, MKNK1, LINC00671, MGAT4A, CERS4, THAP12, SIDT2, XBP1, MAP3K13,
EIF2AK3, CLDN10-AS1, GOLGA8B, FOXA3, BICDL2, AKAP7, ARMCX3, INTS10, RFC1, PACSIN2, ZNF444, CHDH, TMEM51, FKBP9P1, DNMT3B, RASEF, SLC3A1, HDAC11, PLEKHH3, VAV2, GRAMD1C, GPT2, ERLEC1, HERPUD1, PEX6

Transcription factor: ZNF98 (zinc finger protein 98)
